Organism: Schizosaccharomyces pombe
Source: PomBase single-locus phenotype annotations

Genes whose perturbation gives this phenotype (4):
- cdc16 (two-component GAP Cdc16): cdc16-116 (amino_acid_mutation, Not assayed or wild type, microscopy) PMID:16772338
- css1 (inositol phosphosphingolipid phospholipase C Css1): css1-3 (amino_acid_mutation, Knockdown, microscopy) PMID:37792890
- rsp1 (random septum position protein, DNAJ domain protein Rsp1): rsp1-1 (amino_acid_mutation, Not assayed or wild type, microscopy) PMID:15068790
- gef3 (RhoGEF for Cdc42/Rho3/Rho4 (Gef3)): gef3delta (deletion, microscopy) PMID:24947517

Phenotype: increased protein localization to septum
A cell phenotype observed in the vegetative growth phase of the life cycle in which the localization of a protein to the cell septum is increased.
Identifier: FYPO:0003337
Synonyms: increased protein localisation to septum; increased protein localization to cell septum; increased protein localization to division septum; increased protein localization to septum during vegetative growth
Parent terms: is a abnormal protein localization to septum
